regulation of macroautophagy
Homo sapiens, Gene Ontology annotations

Any process that modulates the frequency, rate or extent of macroautophagy.

Identifier: GO:0016241
Synonyms: regulation of starvation-induced autophagy
Parent terms: is a regulation of autophagy
Regulates: regulates macroautophagy
Child terms with annotated genes: positive regulation of macroautophagy (88); negative regulation of macroautophagy (31); regulation of reticulophagy (4); regulation of autophagosome maturation (17); regulation of mitophagy (46); regulation of xenophagy (9); regulation of lipophagy (4); regulation of aggrephagy (8)
Aspect: biological process
Evidence codes: IBA biological aspect of ancestor; IDA direct assay; IEA electronic annotation; IMP mutant phenotype; ISS sequence or structural similarity; NAS non-traceable author statement; TAS traceable author statement

Genes annotated directly (59):
- ATG14 (autophagy related 14): involved in, IDA PMID:10625637
- ATP13A2 (ATPase cation transporting 13A2): involved in, IMP PMID:22198378; TAS PMID:22885599
- ATP6V0A1 (ATPase H+ transporting V0 subunit a1): involved in, IMP PMID:22982048
- ATP6V0A2 (ATPase H+ transporting V0 subunit a2): involved in, NAS PMID:22982048
- ATP6V0B (ATPase H+ transporting V0 subunit b): involved in, NAS PMID:22982048
- ATP6V0C (ATPase H+ transporting V0 subunit c): involved in, NAS PMID:22982048
- ATP6V0D1 (ATPase H+ transporting V0 subunit d1): involved in, NAS PMID:22982048
- ATP6V0D2 (ATPase H+ transporting V0 subunit d2): involved in, NAS PMID:22982048
- ATP6V0E1 (ATPase H+ transporting V0 subunit e1): involved in, NAS PMID:22982048
- ATP6V0E2 (ATPase H+ transporting V0 subunit e2): involved in, NAS PMID:22982048
- ATP6V1A (ATPase H+ transporting V1 subunit A): involved in, NAS PMID:22982048
- ATP6V1B1 (ATPase H+ transporting V1 subunit B1): involved in, NAS PMID:22982048
- ATP6V1B2 (ATPase H+ transporting V1 subunit B2): involved in, NAS PMID:22982048
- ATP6V1C1 (ATPase H+ transporting V1 subunit C1): involved in, NAS PMID:22982048
- ATP6V1C2 (ATPase H+ transporting V1 subunit C2): involved in, NAS PMID:22982048
- ATP6V1D (ATPase H+ transporting V1 subunit D): involved in, NAS PMID:22982048
- ATP6V1E1 (ATPase H+ transporting V1 subunit E1): involved in, NAS PMID:22982048
- ATP6V1E2 (ATPase H+ transporting V1 subunit E2): involved in, NAS PMID:22982048
- ATP6V1G1 (ATPase H+ transporting V1 subunit G1): involved in, NAS PMID:22982048
- ATP6V1G2 (ATPase H+ transporting V1 subunit G2): involved in, NAS PMID:22982048
- ATP6V1H (ATPase H+ transporting V1 subunit H): involved in, NAS PMID:22982048
- BECN1 (beclin 1): involved in, IDA PMID:10625637
- CAPN1 (calpain 1): involved in, NAS PMID:17264674
- CAPNS1 (calpain small subunit 1): involved in, NAS PMID:17264674
- CASP3 (caspase 3): involved in, TAS PMID:19549685
- CDK5 (cyclin dependent kinase 5): involved in, TAS PMID:21499257
- CDK5R1 (cyclin dependent kinase 5 regulatory subunit 1): involved in, NAS PMID:21499257
- ERN1 (endoplasmic reticulum to nucleus signaling 1): involved in, TAS PMID:22013210
- EXOC1 (exocyst complex component 1): involved in, TAS PMID:21241894
- EXOC4 (exocyst complex component 4): involved in, TAS PMID:21241894
- EXOC7 (exocyst complex component 7): involved in, TAS PMID:21241894
- EXOC8 (exocyst complex component 8): involved in, TAS PMID:21241894
- FEZ1 (fasciculation and elongation protein zeta 1): involved in, IMP PMID:22354037
- GAPDH (glyceraldehyde-3-phosphate dehydrogenase): involved in, TAS PMID:26626483
- GBA1 (glucosylceramidase beta 1): involved in, TAS PMID:26388395; IEA
- HDAC6 (histone deacetylase 6): involved in, IMP PMID:16192271
- MAPK8 (mitogen-activated protein kinase 8): involved in, TAS PMID:26546165
- MTMR8 (myotubularin related protein 8): involved in, IMP PMID:32915229
- MTOR (mechanistic target of rapamycin kinase): involved in, TAS
- NAT8B (N-acetyltransferase 8B (putative, gene/pseudogene)): involved in, ISS
- NEDD4 (NEDD4 E3 ubiquitin protein ligase): involved in, TAS PMID:25809873
- PIK3C3 (phosphatidylinositol 3-kinase catalytic subunit type 3): involved in, IDA PMID:10625637
- PIK3R4 (phosphoinositide-3-kinase regulatory subunit 4): involved in, IDA PMID:10625637
- PRKAA2 (protein kinase AMP-activated catalytic subunit alpha 2): involved in, ISS; IEA
- PRKACA (protein kinase cAMP-activated catalytic subunit alpha): involved in, TAS PMID:26046386
- PSMD14 (proteasome 26S subunit, non-ATPase 14): involved in, IMP PMID:32210007
- RHEB (Ras homolog, mTORC1 binding): involved in, TAS
- SH3GLB1 (SH3 domain containing GRB2 like, endophilin B1): involved in, TAS PMID:21499257
- SNX32 (sorting nexin 32): involved in, NAS PMID:26172538
- SNX5 (sorting nexin 5): involved in, NAS PMID:26172538
- SNX6 (sorting nexin 6): involved in, NAS PMID:26172538
- TSC2 (TSC complex subunit 2): involved in, IEA
- UBQLN1 (ubiquilin 1): involved in, IBA
- UBQLN2 (ubiquilin 2): involved in, IMP PMID:20529957; IBA
- UCHL1 (ubiquitin C-terminal hydrolase L1): involved in, TAS PMID:24879150
- ULK1 (unc-51 like autophagy activating kinase 1): involved in, IDA PMID:20921139
- VPS26A (VPS26 retromer complex component A): involved in, TAS PMID:26172538; IEA
- VPS26B (VPS26 retromer complex component B): involved in, TAS PMID:26172538; IEA
- VPS35 (VPS35 retromer complex component): involved in, TAS PMID:26172538

Complexes and other annotated entities (1):
- Phosphatidylinositol 3-kinase complex, class III, ATG14 variant: involved in, IDA PMID:10625637

Further genes annotated to more specific terms (127):
- MOAP1 (modulator of apoptosis 1)
- TOMM7 (translocase of outer mitochondrial membrane 7)
- CDC37 (cell division cycle 37, HSP90 cochaperone)
- FZD5 (frizzled class receptor 5)
- SESN3 (sestrin 3)
- LRSAM1 (leucine rich repeat and sterile alpha motif containing 1)
- SEC22B (SEC22 homolog B, vesicle trafficking protein)
- IRGM (immunity related GTPase M)
- SESN1 (sestrin 1)
- USP33 (ubiquitin specific peptidase 33)
- PIK3CA (phosphatidylinositol-4,5-bisphosphate 3-kinase catalytic subunit alpha)
- SNX30 (sorting nexin family member 30)
- SIRT1 (sirtuin 1)
- TSC1 (TSC complex subunit 1)
- SREBF1 (sterol regulatory element binding transcription factor 1)
- CSNK2A2 (casein kinase 2 alpha 2)
- WDR45 (WD repeat domain 45)
- RUFY4 (RUN and FYVE domain containing 4)
- BNIP3 (BCL2 interacting protein 3)
- RNF31 (ring finger protein 31)
- SESN2 (sestrin 2)
- STING1 (stimulator of interferon response cGAMP interactor 1)
- TMEM39A (transmembrane protein 39A)
- UFL1 (UFM1 specific ligase 1)
- PINK1 (PTEN induced kinase 1)
- DCN (decorin)
- NUPR1 (nuclear protein 1, transcriptional regulator)
- DELE1 (DAP3 binding cell death enhancer 1)
- FEZ2 (fasciculation and elongation protein zeta 2)
- PIP4K2C (phosphatidylinositol-5-phosphate 4-kinase type 2 gamma)
- HUWE1 (HECT, UBA and WWE domain containing E3 ubiquitin protein ligase 1)
- CERS1 (ceramide synthase 1)
- MTM1 (myotubularin 1)
- KDR (kinase insert domain receptor)
- ELAPOR1 (endosome-lysosome associated apoptosis and autophagy regulator 1)
- TRIM13 (tripartite motif containing 13)
- EIF2AK1 (eukaryotic translation initiation factor 2 alpha kinase 1)
- PRKN (parkin RBR E3 ubiquitin protein ligase)
- KAT5 (lysine acetyltransferase 5)
- FBXW7 (F-box and WD repeat domain containing 7)
- UVRAG (UV radiation resistance associated)
- VDAC1 (voltage dependent anion channel 1)
- BNIP3L (BCL2 interacting protein 3 like)
- FBXO7 (F-box protein 7)
- CALCOCO2 (calcium binding and coiled-coil domain 2)
- SLC25A4 (solute carrier family 25 member 4)
- OPTN (optineurin)
- AKT1 (AKT serine/threonine kinase 1)
- SLC25A5 (solute carrier family 25 member 5)
- CLN3 (CLN3 lysosomal/endosomal transmembrane protein, battenin)
- HTT (huntingtin)
- TSPO (translocator protein)
- ATM (ATM serine/threonine kinase)
- AMBRA1 (autophagy and beclin 1 regulator 1)
- NOD2 (nucleotide binding oligomerization domain containing 2)
- CDK5RAP3 (CDK5 regulatory subunit associated protein 3)
- RAB3GAP1 (RAB3 GTPase activating protein catalytic subunit 1)
- TBK1 (TANK binding kinase 1)
- FYCO1 (FYVE and coiled-coil domain autophagy adaptor 1)
- CUL1 (cullin 1)
- MUL1 (mitochondrial E3 ubiquitin protein ligase 1)
- MAP3K7 (mitogen-activated protein kinase kinase kinase 7)
- VPS13C (vacuolar protein sorting 13 homolog C)
- TRIM32 (tripartite motif containing 32)
- TOM1 (target of myb1 membrane trafficking protein)
- SPTLC2 (serine palmitoyltransferase long chain base subunit 2)
- ATG12 (autophagy related 12)
- HK2 (hexokinase 2)
- LRRK2 (leucine rich repeat kinase 2)
- SNX18 (sorting nexin 18)
- WDR24 (WD repeat domain 24)
- EGFR (epidermal growth factor receptor)
- GPSM1 (G protein signaling modulator 1)
- SNX7 (sorting nexin 7)
- SKP1 (S-phase kinase associated protein 1)
- UBQLN4 (ubiquilin 4)
- GNAI3 (G protein subunit alpha i3)
- SMCR8 (SMCR8-C9orf72 complex subunit)
- SREBF2 (sterol regulatory element binding transcription factor 2)
- DDRGK1 (DDRGK domain containing 1)
- FKBP8 (FKBP prolyl isomerase 8)
- HSPB8 (heat shock protein family B (small) member 8)
- BAG3 (BAG cochaperone 3)
- LACRT (lacritin)
- C9orf72 (C9orf72-SMCR8 complex subunit)
- PPTC7 (protein phosphatase targeting COQ7)
- SPTLC1 (serine palmitoyltransferase long chain base subunit 1)
- UBE2A (ubiquitin conjugating enzyme E2 A)
- STUB1 (STIP1 homology and U-box containing protein 1)
- PIP4K2B (phosphatidylinositol-5-phosphate 4-kinase type 2 beta)
- WIPI1 (WD repeat domain, phosphoinositide interacting 1)
- DNM1L (dynamin 1L)
- IL4 (interleukin 4)
- RBX1 (ring-box 1)
- EPM2A (EPM2A glucan phosphatase, laforin)
- ADCY10 (adenylate cyclase 10)
- ATG2A (autophagy related 2A)
- ATG5 (autophagy related 5)
- RUBCN (rubicon autophagy regulator)
- CLEC16A (C-type lectin domain containing 16A)
- ADRB2 (adrenoceptor beta 2)
- SCOC (short coiled-coil protein)
- FBXL4 (F-box and leucine rich repeat protein 4)
- SNX4 (sorting nexin 4)
- CTTN (cortactin)
- GSK3A (glycogen synthase kinase 3 alpha)
- WAC (WW domain containing adaptor with coiled-coil)
- CSNK2A1 (casein kinase 2 alpha 1)
- PARL (presenilin associated rhomboid like)
- VPS13D (vacuolar protein sorting 13 homolog D)
- CHEK2 (checkpoint kinase 2)
- USP30 (ubiquitin specific peptidase 30)
- RALB (RAS like proto-oncogene B)
- TECPR1 (tectonin beta-propeller repeat containing 1)
- ZDHHC19 (zDHHC palmitoyltransferase 19)
- PIP4K2A (phosphatidylinositol-5-phosphate 4-kinase type 2 alpha)
- TBC1D25 (TBC1 domain family member 25)
- FBXO2 (F-box protein 2)
- QSOX1 (quiescin sulfhydryl oxidase 1)
- USP36 (ubiquitin specific peptidase 36)
- SCFD1 (sec1 family domain containing 1)
- RAB3GAP2 (RAB3 GTPase activating non-catalytic protein subunit 2)
- LYPLA1 (lysophospholipase 1)
- HTRA2 (HtrA serine peptidase 2)
- PHF23 (PHD finger protein 23)
- IKBKG (inhibitor of nuclear factor kappa B kinase regulatory subunit gamma)
- ATP5IF1 (ATP synthase inhibitory factor subunit 1)
